Cell type: Endothelial cells, Lung
Species: Mus musculus
Database: singleCellBase
Subtypes: Nuclear endothelial cells; Stalk endothelial cells; Tip endothelial cells; MiEC 1; MiEC 2; Car4-high ECs; MiEC3; MaECs; Pericytes_endothelial cells
Papers: Single-cell transcriptomics of 20 Mouse organs creates a Tabula Muris | Lung Single-Cell Signaling Interaction Map Reveals Basophil Role in Macrophage Imprinting | Single-cell RNA sequencing profiling of the effects of aging on alveolar stem cells | Murine single-cell RNA-seq reveals cell-identity- and tissue-specific trajectories of aging | Single-cell connectomic analysis of adult mammalian lungs
Tissue: Lung

Markers, PMID 30283141 (2):
Endomucin, Pecam1

Markers, PMID 30318149 (1):
Cdh5

Markers, PMID 31321669 (1):
Pecam1

Markers, PMID 31754020 (1):
Pecam1

Markers, PMID 31840053 (34):
Lrg1, Adgrl3, Kitl, CCL21, Cdh5, Tmem47, Icam2, Tmem100, Ca4, Vwf, Plvap, Tc2n, Eng, Cldn5, Aqp1, Bmpr2, Tm4sf1, Mmrn1, Gng11, Ldb2, Flt1, Ppfibp1, Clec14a, Reln, Epas1,
Ednrb, Abi3bp, Kif26b, Prx, Tcf4, Apln, Kdr, Slco2a1, Acer2

Markers, PMID 32059772 (1):
- Icam2 (intercellular adhesion molecule 2)

Markers, PMID 32059772 (1):
Erg

Markers, PMID 32059772 (2):
- Flt1 (FMS-like tyrosine kinase 1)
- Hes1 (hes family bHLH transcription factor 1)

Markers, PMID 32059772 (2):
Dll4 Esm1

Markers, PMID 32091393 (4):
Gpihbp1 Pecam1 Plvap Sox17

Markers, PMID 32091393 (4):
- Eif3m (eukaryotic translation initiation factor 3, subunit M)
- Gbp2 (guanylate binding protein 2)
- Ifi47 (interferon gamma inducible protein 47)
- Pecam1 (platelet/endothelial cell adhesion molecule 1)

Markers, PMID 32091393 (4):
Ca4, Cd34, Ednrb, Pecam1

Markers, PMID 32091393 (4):
Iigp1 Irf1 Jpt1 Pecam1

Markers, PMID 32091393 (4):
- Lrg1 (leucine-rich alpha-2-glycoprotein 1)
- Pecam1 (platelet/endothelial cell adhesion molecule 1)
- Vcam1 (vascular cell adhesion molecule 1)
- Vwf (Von Willebrand factor)

Markers, PMID 32317643 (2):
Tek, Pecam1

Markers, PMID 32414917 (1):
Icam2

Markers, PMID 32461220 (5):
Ca4, Cdh5, Plvap, Prox1, Vwf

Markers, PMID 32473656 (2):
- Pecam1 (platelet/endothelial cell adhesion molecule 1)
- Mcam (melanoma cell adhesion molecule)

Markers, PMID 32855420 (1):
- Pecam1 (platelet/endothelial cell adhesion molecule 1)

Markers, PMID 33180746 (4):
Scgb1a1 Foxj1 Sftpc Hopx

Markers, PMID 33357452 (1):
Pecam1
